# Saruparib

Organism: Homo sapiens
Source: Probes & Drugs

Targets (5):
- PARP3 (poly(ADP-ribose) polymerase family member 3): biochemical pActivity 5.33; cellular pActivity 5.47
- PARP1 (poly(ADP-ribose) polymerase 1): inhibitor; biochemical pActivity 8.4; cellular pActivity 8.67
- PARP2 (poly(ADP-ribose) polymerase 2): inhibitor; biochemical pActivity 5.82; cellular pActivity 5.69
- TIPARP (TCDD inducible poly(ADP-ribose) polymerase): cellular pActivity 7.38
- PARP6 (poly(ADP-ribose) polymerase family member 6): biochemical pActivity 4.72
